Disease: autosomal dominant distal hereditary motor neuronopathy 10
Species: Xenopus tropicalis
Database: Alliance of Genome Resources disease annotations
Description: An autosomal dominant distal hereditary motor neuronopathy that is characterized clinically by length-dependent motor neuropathy primarily affecting the lower limbs and that has material basis in heterozygous mutation in the EMILIN1 gene on chromosome 2p23.
Identifier: DOID:0081399
Synonyms: DHMN10; Distal Hereditary Motor Neuronopathy Type 10; distal hereditary motor neuronopathy type X; distal hereditary motor neuropathy 10; distal hereditary motor neuropathy type X; EMILIN-1-RELATED DISEASE
Parent terms: is a autosomal dominant distal hereditary motor neuronopathy
Evidence codes: IEA electronic annotation

Associated genes (1):
- emilin1 (elastin microfibril interfacer 1): implicated via orthology, IEA based on EMILIN1 (Hsa)
